Organism: Homo sapiens
Source: miEAA, miRWalk GO mature

microRNAs (65):
- hsa-let-7c-5p
- hsa-miR-1-3p
- hsa-miR-122-5p
- hsa-miR-124-3p
- hsa-miR-128-3p
- hsa-miR-132-3p
- hsa-miR-137-3p
- hsa-miR-138-5p
- hsa-miR-143-3p
- hsa-miR-145-5p
- hsa-miR-148a-3p
- hsa-miR-148b-3p
- hsa-miR-153-3p
- hsa-miR-155-5p
- hsa-miR-15b-5p
- hsa-miR-16-5p
- hsa-miR-181a-5p
- hsa-miR-181b-5p
- hsa-miR-181c-5p
- hsa-miR-182-5p
- hsa-miR-18b-5p
- hsa-miR-192-5p
- hsa-miR-199a-3p
- hsa-miR-199a-5p
- hsa-miR-199b-5p
- hsa-miR-203a-3p
- hsa-miR-204-5p
- hsa-miR-214-3p
- hsa-miR-215-5p
- hsa-miR-216a-5p
- hsa-miR-217-5p
- hsa-miR-23b-3p
- hsa-miR-25-3p
- hsa-miR-26b-5p
- hsa-miR-30a-5p
- hsa-miR-32-5p
- hsa-miR-320a-3p
- hsa-miR-324-5p
- hsa-mir-328
- hsa-miR-328-3p
- hsa-miR-330-3p
- hsa-miR-331-3p
- hsa-miR-335-5p
- hsa-miR-34a-5p
- hsa-miR-373-3p
- hsa-miR-3929
- hsa-miR-449a
- hsa-miR-449b-5p
- hsa-miR-451a
- hsa-miR-484
- hsa-miR-500a-5p
- hsa-miR-504-5p
- hsa-mir-520c
- hsa-miR-520c-3p
- hsa-miR-545-3p
- hsa-miR-605-5p
- hsa-miR-608
- hsa-miR-630
- hsa-miR-708-5p
- hsa-miR-744-5p
- hsa-miR-769-5p
- hsa-miR-877-3p
- hsa-miR-9-5p
- hsa-miR-92a-3p
- hsa-miR-99b-5p

microRNA set: GO0043518 negative regulation of dna damage response signal transduction by p53 class mediator
